microRNA set: FAM169A
Species: Homo sapiens
Database: miEAA, NPInter mature

microRNAs (2):
- hsa-miR-214-3p
- hsa-miR-624-3p
